Organism: Homo sapiens
Source: Human Protein Atlas

Genes (377):
- ABCA1: (cell type enhanced, 862.8 nCPM)
- ABCA8: (cell type enhanced, 265.6 nCPM)
- ABCB1: (cell type enhanced, 747.9 nCPM)
- ABCC3: (cell type enhanced, 816.2 nCPM)
- ABLIM1: (cell type enhanced, 1542.4 nCPM)
- ACSF2: (cell type enhanced, 105.1 nCPM)
- ACSS3: (cell type enhanced, 204.9 nCPM)
- ACTR3C: (cell type enhanced, 132.3 nCPM)
- ACVR2B: (cell type enhanced, 61.1 nCPM)
- ADAM22: (cell type enhanced, 181.2 nCPM)
- ADAMTS12: (cell type enhanced, 148.8 nCPM)
- ADGRL2: (cell type enhanced, 517.6 nCPM)
- ADGRL3: (cell type enhanced, 684.2 nCPM)
- ADGRV1: (cell type enhanced, 788.9 nCPM)
- AGTR1: (cell type enhanced, 61.3 nCPM)
- AKAP7: (cell type enhanced, 273.3 nCPM)
- AKR1B1: (cell type enhanced, 909.6 nCPM)
- ALAD: (cell type enhanced, 172.2 nCPM)
- ALAS1: (cell type enhanced, 534.3 nCPM)
- ALDH3A2: (cell type enhanced, 277.6 nCPM)
- ALKAL2: (cell type enhanced, 150.2 nCPM)
- AMDHD1: (group enriched, 85.4 nCPM)
- AMHR2: (cell type enhanced, 52.5 nCPM)
- ANKDD1A: (cell type enhanced, 119.3 nCPM)
- ANKRA2: (cell type enhanced, 126.6 nCPM)
- ANKRD52: (cell type enhanced, 81.4 nCPM)
- ANO4: (cell type enhanced, 132.5 nCPM)
- ANO8: (cell type enhanced, 29.9 nCPM)
- ANTXR1: (cell type enhanced, 441.2 nCPM)
- AOX1: (group enriched, 895.9 nCPM)
- ARFGEF2: (cell type enhanced, 407.4 nCPM)
- ARHGEF28: (cell type enhanced, 1081.8 nCPM)
- ARHGEF40: (cell type enhanced, 146.9 nCPM)
- ARRDC3: (cell type enhanced, 500.8 nCPM)
- ASB4: (cell type enhanced, 190.5 nCPM)
- ASTN1: (cell type enhanced, 168.2 nCPM)
- ATR: (cell type enhanced, 373.0 nCPM)
- ATRN: (cell type enhanced, 327.6 nCPM)
- ATRNL1: (cell type enhanced, 1637.9 nCPM)
- AVPR1A: (cell type enhanced, 75.0 nCPM)
- B4GALT6: (cell type enhanced, 151.5 nCPM)
- BABAM2: (cell type enhanced, 2215.4 nCPM)
- BRINP2: (cell type enhanced, 53.7 nCPM)
- BTBD3: (cell type enhanced, 199.9 nCPM)
- C16orf95: (cell type enhanced, 42.7 nCPM)
- C2CD2: (cell type enriched, 999.5 nCPM)
- CABP7: (cell type enhanced, 3.5 nCPM)
- CACHD1: (cell type enhanced, 436.6 nCPM)
- CACNA1D: (cell type enhanced, 859.0 nCPM)
- CACNA1I: (cell type enhanced, 8.0 nCPM)
- CACNA2D1: (cell type enhanced, 773.2 nCPM)
- CALN1: (cell type enhanced, 353.0 nCPM)
- CAMK1: (cell type enhanced, 105.6 nCPM)
- CCBE1: (cell type enhanced, 959.8 nCPM)
- CCDC134: (cell type enhanced, 66.8 nCPM)
- CCDC163: (cell type enhanced, 7.1 nCPM)
- CCDC194: (cell type enhanced, 8.1 nCPM)
- CCDC69: (cell type enhanced, 136.9 nCPM)
- CCDC93: (cell type enhanced, 217.5 nCPM)
- CCN3: (cell type enriched, 556.8 nCPM)
- CDH2: (cell type enhanced, 850.4 nCPM)
- CDK6: (cell type enhanced, 660.2 nCPM)
- CEACAM16: (cell type enhanced, 2.2 nCPM)
- CIB4 (calcium and integrin binding family member 4): (group enriched, 81.5 nCPM)
- CILK1: (cell type enhanced, 117.2 nCPM)
- CIMIP2B: (cell type enhanced, 52.7 nCPM)
- CKMT2: (cell type enhanced, 79.0 nCPM)
- CLMP: (cell type enhanced, 103.9 nCPM)
- CLTCL1: (cell type enhanced, 131.7 nCPM)
- CNTN6: (cell type enhanced, 444.8 nCPM)
- COL15A1: (cell type enhanced, 335.6 nCPM)
- COL4A3: (cell type enhanced, 380.4 nCPM)
- CPEB4: (cell type enhanced, 1333.5 nCPM)
- CREBL2: (cell type enhanced, 169.3 nCPM)
- CSDC2 (cold shock domain containing C2): (cell type enhanced, 74.9 nCPM)
- CTNNAL1: (cell type enhanced, 759.3 nCPM)
- CTXND1 (cortexin domain containing 1): (cell type enhanced, 75.8 nCPM)
- CYB561A3: (group enriched, 165.8 nCPM)
- CYB5B: (cell type enhanced, 692.6 nCPM)
- CYP11A1: (cell type enhanced, 104.0 nCPM)
- CYP11B1: (cell type enriched, 2302.2 nCPM)
- CYP11B2: (cell type enriched, 32.2 nCPM)
- CYP17A1: (cell type enriched, 3116.7 nCPM)
- CYP21A2: (cell type enhanced, 1.8 nCPM)
- CYP27B1: (cell type enhanced, 4.3 nCPM)
- CYP2W1: (cell type enhanced, 11.7 nCPM)
- CYYR1: (cell type enhanced, 333.0 nCPM)
- DAAM2: (cell type enhanced, 286.1 nCPM)
- DDB1: (cell type enhanced, 305.7 nCPM)
- DDB2: (cell type enhanced, 120.5 nCPM)
- DDR2: (cell type enhanced, 741.1 nCPM)
- DEPTOR: (cell type enhanced, 318.2 nCPM)
- DGAT1: (cell type enhanced, 20.4 nCPM)
- DHCR24: (cell type enhanced, 685.5 nCPM)
- DHCR7: (cell type enhanced, 64.9 nCPM)
- DLK1: (group enriched, 966.3 nCPM)
- DMPK (DM1 protein kinase): (cell type enhanced, 72.5 nCPM)
- DNAI3: (cell type enhanced, 179.5 nCPM)
- DNER: (cell type enhanced, 273.2 nCPM)
- DNM3: (cell type enhanced, 531.3 nCPM)
- EBP: (cell type enhanced, 9.0 nCPM)
- EDA: (cell type enhanced, 298.7 nCPM)
- ELP1: (cell type enhanced, 330.3 nCPM)
- ENPP3: (cell type enhanced, 118.0 nCPM)
- ENSG00000251569: (cell type enhanced, 2.2 nCPM)
- ENSG00000267173: (cell type enhanced, 1.8 nCPM)
- ENSG00000267561: (cell type enhanced, 3.1 nCPM)
- ENSG00000290316: (cell type enhanced, 14.8 nCPM)
- EPHX1: (cell type enhanced, 608.5 nCPM)
- EPHX2: (cell type enhanced, 224.3 nCPM)
- ERN1: (cell type enhanced, 522.6 nCPM)
- ESR2: (cell type enhanced, 212.8 nCPM)
- ETV1: (cell type enhanced, 130.9 nCPM)
- FADS1 (fatty acid desaturase 1): (cell type enhanced, 165.1 nCPM)
- FADS2: (cell type enhanced, 164.1 nCPM)
- FADS6: (cell type enhanced, 18.4 nCPM)
- FAM43B: (cell type enhanced, 4.7 nCPM)
- FAS: (cell type enhanced, 93.9 nCPM)
- FBN2 (fibrillin 2): (cell type enhanced, 721.7 nCPM)
- FBXL7: (cell type enhanced, 1878.8 nCPM)
- FBXO9: (cell type enhanced, 296.4 nCPM)
- FDX1: (cell type enhanced, 1824.0 nCPM)
- FDXR (ferredoxin reductase): (cell type enhanced, 90.5 nCPM)
- FERMT1: (cell type enhanced, 125.1 nCPM)
- FGF9: (cell type enhanced, 64.8 nCPM)
- FHIT: (cell type enhanced, 2246.1 nCPM)
- FHOD3: (cell type enhanced, 517.4 nCPM)
- FNDC10: (cell type enhanced, 14.1 nCPM)
- FNDC5: (cell type enhanced, 24.1 nCPM)
- FOSL2: (cell type enhanced, 430.0 nCPM)
- FRMD5: (cell type enhanced, 625.2 nCPM)
- FTCDNL1: (cell type enhanced, 109.8 nCPM)
- GALM: (cell type enhanced, 209.6 nCPM)
- GARNL3: (cell type enhanced, 177.1 nCPM)
- GASK1B: (cell type enhanced, 407.4 nCPM)
- GATA6: (cell type enhanced, 380.3 nCPM)
- GCNA: (cell type enhanced, 42.0 nCPM)
- GCOM1 (GCOM1, MYZAP-POLR2M combined locus): (cell type enhanced, 12.9 nCPM)
- GIPC2: (cell type enhanced, 303.3 nCPM)
- GNPTG: (cell type enhanced, 132.6 nCPM)
- GNS: (cell type enhanced, 312.4 nCPM)
- GRAMD1B: (cell type enhanced, 1195.6 nCPM)
- GRB14: (cell type enhanced, 117.0 nCPM)
- GRIA3: (cell type enhanced, 155.1 nCPM)
- GRIN2C: (cell type enhanced, 22.8 nCPM)
- GSTA3: (cell type enhanced, 53.9 nCPM)
- GSTA4: (cell type enhanced, 1227.3 nCPM)
- HAPSTR2: (cell type enhanced, 4.3 nCPM)
- HDHD3: (cell type enhanced, 305.5 nCPM)
- HELQ (helicase, POLQ like): (cell type enhanced, 144.7 nCPM)
- HMBOX1: (cell type enhanced, 456.2 nCPM)
- HOXA5 (homeobox A5): (cell type enhanced, 2.5 nCPM)
- HS2ST1: (cell type enhanced, 315.9 nCPM)
- HS3ST3A1: (cell type enhanced, 53.8 nCPM)
- HSD3B2: (cell type enriched, 2208.4 nCPM)
- IDH1: (cell type enhanced, 343.6 nCPM)
- IGDCC4: (cell type enhanced, 50.8 nCPM)
- INHA (inhibin subunit alpha): (cell type enhanced, 48.3 nCPM)
- INTS9: (cell type enhanced, 184.0 nCPM)
- IREB2: (cell type enhanced, 266.8 nCPM)
- IRS1: (cell type enhanced, 122.4 nCPM)
- ITGA1: (cell type enhanced, 611.9 nCPM)
- ITGA9: (cell type enhanced, 451.1 nCPM)
- JADE3: (cell type enhanced, 200.2 nCPM)
- JAM2: (cell type enhanced, 76.3 nCPM)
- KAT2A: (cell type enhanced, 99.7 nCPM)
- KCNG3: (cell type enhanced, 33.6 nCPM)
- KCNJ5 (potassium inwardly rectifying channel subfamily J member 5): (cell type enhanced, 123.7 nCPM)
- KCNK2: (cell type enriched, 288.3 nCPM)
- KCNK3: (cell type enhanced, 330.2 nCPM)
- KCNN2: (cell type enhanced, 166.6 nCPM)
- KCNQ1: (group enriched, 1118.5 nCPM)
- KCTD21: (cell type enhanced, 25.5 nCPM)
- KCTD3: (cell type enhanced, 333.0 nCPM)
- KIAA1958: (cell type enhanced, 735.4 nCPM)
- KIF16B: (cell type enhanced, 425.6 nCPM)
- KLHDC8A: (cell type enhanced, 33.0 nCPM)
- KLHL4: (cell type enhanced, 366.9 nCPM)
- KNDC1: (cell type enhanced, 77.1 nCPM)
- L3MBTL3: (cell type enhanced, 117.2 nCPM)
- LEF1: (cell type enhanced, 94.1 nCPM)
- LONRF2: (cell type enhanced, 455.1 nCPM)
- LRFN5: (cell type enhanced, 174.0 nCPM)
- LRMDA: (cell type enhanced, 3456.5 nCPM)
- LRRC38: (group enriched, 46.7 nCPM)
- LRRC58 (leucine rich repeat containing 58): (cell type enhanced, 168.0 nCPM)
- LRRC69: (cell type enhanced, 68.9 nCPM)
- LRRC8B: (cell type enhanced, 196.0 nCPM)
- LRRN3: (cell type enhanced, 78.8 nCPM)
- MAMSTR: (cell type enhanced, 109.1 nCPM)
- MAP3K15: (cell type enhanced, 493.7 nCPM)
- MAP3K5: (cell type enhanced, 2392.7 nCPM)
- MAPK4: (cell type enhanced, 215.7 nCPM)
- MBNL2: (cell type enhanced, 912.3 nCPM)
- MC2R: (cell type enriched, 247.1 nCPM)
- MCF2 (MCF.2 cell line derived transforming sequence): (cell type enhanced, 139.3 nCPM)
- MCF2L2: (cell type enhanced, 977.1 nCPM)
- MCOLN2: (cell type enhanced, 69.4 nCPM)
- MCOLN3 (mucolipin TRP cation channel 3): (cell type enhanced, 433.2 nCPM)
- MEIS1: (cell type enhanced, 708.9 nCPM)
- MEIS2: (cell type enhanced, 973.3 nCPM)
- MERTK: (cell type enhanced, 246.3 nCPM)
- METTL17: (cell type enhanced, 107.2 nCPM)
- MGARP: (cell type enhanced, 120.1 nCPM)
- MINAR1 (membrane integral NOTCH2 associated receptor 1): (cell type enhanced, 131.5 nCPM)
- MLXIPL: (cell type enhanced, 179.5 nCPM)
- MOCOS: (cell type enhanced, 166.2 nCPM)
- MRAP: (cell type enhanced, 38.4 nCPM)
- MRAS (muscle RAS oncogene homolog): (cell type enhanced, 88.4 nCPM)
- MSTN: (cell type enhanced, 3.8 nCPM)
- MTA3: (cell type enhanced, 346.3 nCPM)
- MTCL2: (cell type enhanced, 127.8 nCPM)
- MXRA5 (matrix remodeling associated 5): (cell type enhanced, 40.6 nCPM)
- MYO7A: (cell type enhanced, 58.3 nCPM)
- NANOGP8: (group enriched, 3.1 nCPM)
- NBPF1: (cell type enhanced, 82.5 nCPM)
- NBPF3: (cell type enhanced, 98.6 nCPM)
- NCAM2 (neural cell adhesion molecule 2): (cell type enhanced, 1097.0 nCPM)
- NDRG4: (cell type enhanced, 149.0 nCPM)
- NEIL1: (cell type enhanced, 72.2 nCPM)
- NEK7: (cell type enhanced, 612.2 nCPM)
- NEU3: (cell type enhanced, 53.0 nCPM)
- NIPSNAP3B: (cell type enhanced, 119.4 nCPM)
- NKAIN1 (sodium/potassium transporting ATPase interacting 1): (cell type enhanced, 44.4 nCPM)
- NKAIN3: (cell type enhanced, 571.8 nCPM)
- NLGN3: (cell type enhanced, 20.4 nCPM)
- NLK: (cell type enhanced, 888.5 nCPM)
- NR0B1: (cell type enhanced, 58.8 nCPM)
- NR1H4: (cell type enhanced, 212.1 nCPM)
- NR5A1: (cell type enhanced, 89.5 nCPM)
- NRCAM: (cell type enhanced, 1220.5 nCPM)
- NREP: (cell type enhanced, 146.2 nCPM)
- NRK: (cell type enhanced, 135.3 nCPM)
- NXPH1: (cell type enhanced, 641.4 nCPM)
- OAF: (cell type enhanced, 160.6 nCPM)
- P3H2: (cell type enhanced, 848.3 nCPM)
- PABPC5: (cell type enhanced, 24.0 nCPM)
- PALMD: (cell type enhanced, 333.3 nCPM)
- PAPSS2: (cell type enhanced, 1065.3 nCPM)
- PAQR5: (cell type enhanced, 95.8 nCPM)
- PBX3 (PBX homeobox 3): (cell type enhanced, 709.4 nCPM)
- PCDH15: (cell type enhanced, 1026.5 nCPM)
- PCED1B: (cell type enhanced, 248.2 nCPM)
- PDGFD: (group enriched, 2192.0 nCPM)
- PDP1: (cell type enhanced, 165.4 nCPM)
- PDZRN3: (cell type enhanced, 882.7 nCPM)
- PEX3: (cell type enhanced, 113.3 nCPM)
- PGM5: (cell type enhanced, 339.9 nCPM)
- PHACTR2: (cell type enhanced, 691.3 nCPM)
- PHC2: (cell type enhanced, 314.5 nCPM)
- PHF10: (cell type enhanced, 188.6 nCPM)
- PHKA1: (cell type enhanced, 147.7 nCPM)
- PID1: (cell type enhanced, 479.8 nCPM)
- PLAGL1: (cell type enhanced, 548.6 nCPM)
- PLD1: (cell type enhanced, 489.9 nCPM)
- PNKP: (cell type enhanced, 139.2 nCPM)
- PORCN: (cell type enhanced, 42.8 nCPM)
- PPM1E: (cell type enhanced, 361.2 nCPM)
- PPP1R3E: (cell type enhanced, 72.7 nCPM)
- PRKCA: (cell type enhanced, 995.0 nCPM)
- PRKG1: (cell type enhanced, 2299.3 nCPM)
- PSD3: (cell type enhanced, 1567.7 nCPM)
- PTPRH: (cell type enhanced, 28.2 nCPM)
- RALYL: (cell type enhanced, 3795.8 nCPM)
- RANBP17 (RAN binding protein 17): (cell type enhanced, 342.8 nCPM)
- RAP1GAP: (cell type enhanced, 78.5 nCPM)
- RAPGEF4: (cell type enhanced, 683.9 nCPM)
- RBKS: (cell type enhanced, 171.4 nCPM)
- RDX: (cell type enhanced, 1292.9 nCPM)
- RERG: (cell type enhanced, 401.4 nCPM)
- RFC3: (cell type enhanced, 159.0 nCPM)
- RGN: (cell type enhanced, 834.3 nCPM)
- RHOXF1: (cell type enhanced, 48.3 nCPM)
- RIC3: (cell type enhanced, 201.2 nCPM)
- RMDN2: (cell type enhanced, 327.4 nCPM)
- RNF144A: (cell type enhanced, 307.9 nCPM)
- RNF150: (cell type enhanced, 496.5 nCPM)
- RUFY3: (cell type enhanced, 842.9 nCPM)
- RUNDC3B: (cell type enhanced, 376.3 nCPM)
- SAMD3: (cell type enhanced, 167.6 nCPM)
- SCAP (SREBF chaperone): (cell type enhanced, 189.3 nCPM)
- SCARB1: (cell type enriched, 2251.3 nCPM)
- SCD5: (cell type enhanced, 511.1 nCPM)
- SCML2: (cell type enhanced, 61.9 nCPM)
- SCPEP1: (cell type enhanced, 387.7 nCPM)
- SCUBE1: (cell type enhanced, 13.4 nCPM)
- SDC3: (cell type enhanced, 102.3 nCPM)
- SEMA6A: (cell type enhanced, 800.9 nCPM)
- SEPTIN6: (cell type enhanced, 280.0 nCPM)
- SERPINA5: (cell type enhanced, 11.9 nCPM)
- SFXN4: (cell type enhanced, 128.4 nCPM)
- SGK1: (cell type enhanced, 538.2 nCPM)
- SGSH: (cell type enhanced, 39.6 nCPM)
- SH3BP5: (cell type enhanced, 806.2 nCPM)
- SH3PXD2B: (cell type enhanced, 309.2 nCPM)
- SHC3: (cell type enhanced, 433.3 nCPM)
- SIAH2: (cell type enhanced, 355.9 nCPM)
- SIMC1: (cell type enhanced, 291.0 nCPM)
- SLC16A9: (group enriched, 850.0 nCPM)
- SLC22A3: (cell type enhanced, 162.2 nCPM)
- SLC23A2 (solute carrier family 23 member 2): (cell type enhanced, 564.1 nCPM)
- SLC25A37: (cell type enhanced, 596.6 nCPM)
- SLC26A11: (cell type enhanced, 65.8 nCPM)
- SLC27A6: (cell type enhanced, 85.6 nCPM)
- SLC2A14: (cell type enhanced, 89.3 nCPM)
- SLC37A2: (cell type enhanced, 95.2 nCPM)
- SLC47A1: (cell type enhanced, 140.3 nCPM)
- SLC6A9: (cell type enhanced, 53.3 nCPM)
- SLC8B1: (cell type enhanced, 209.0 nCPM)
- SLIT2: (cell type enhanced, 1431.1 nCPM)
- SLITRK4: (cell type enhanced, 79.4 nCPM)
- SMIM10L2A: (cell type enhanced, 36.9 nCPM)
- SNTB1: (cell type enhanced, 1124.2 nCPM)
- SOAT1: (cell type enhanced, 897.6 nCPM)
- SORBS2: (cell type enhanced, 3606.0 nCPM)
- SPRY4: (cell type enhanced, 37.8 nCPM)
- SREBF1: (cell type enhanced, 274.0 nCPM)
- ST3GAL5: (cell type enhanced, 522.1 nCPM)
- ST6GALNAC5: (cell type enhanced, 338.6 nCPM)
- ST8SIA1: (cell type enhanced, 142.6 nCPM)
- ST8SIA5: (cell type enhanced, 84.4 nCPM)
- STAMBPL1: (cell type enhanced, 135.0 nCPM)
- STAR: (group enriched, 1876.3 nCPM)
- STARD13: (cell type enhanced, 585.0 nCPM)
- STK32A: (cell type enhanced, 102.9 nCPM)
- SUGCT: (cell type enhanced, 269.7 nCPM)
- SYTL5: (cell type enhanced, 54.9 nCPM)
- TBC1D4: (cell type enhanced, 1167.5 nCPM)
- TBC1D8B: (cell type enhanced, 127.5 nCPM)
- TBX3: (cell type enhanced, 654.2 nCPM)
- TENM3: (cell type enhanced, 1330.7 nCPM)
- TGFBR3: (cell type enhanced, 625.7 nCPM)
- TKFC: (cell type enhanced, 64.8 nCPM)
- TLCD5 (TLC domain containing 5): (cell type enhanced, 45.1 nCPM)
- TM7SF2: (cell type enhanced, 171.4 nCPM)
- TMCO6: (cell type enhanced, 27.3 nCPM)
- TMEM108: (cell type enhanced, 549.5 nCPM)
- TMEM138: (cell type enhanced, 81.6 nCPM)
- TMEM150C: (cell type enhanced, 135.7 nCPM)
- TMEM200C: (cell type enhanced, 9.8 nCPM)
- TMEM245: (cell type enhanced, 635.4 nCPM)
- TNFSF13B: (cell type enhanced, 86.2 nCPM)
- TPD52L1: (cell type enhanced, 645.0 nCPM)
- TPP1: (cell type enhanced, 96.0 nCPM)
- TRIM24: (cell type enhanced, 316.4 nCPM)
- TRUB1: (cell type enhanced, 75.6 nCPM)
- TSHZ2: (cell type enhanced, 2204.0 nCPM)
- TSPAN18: (cell type enhanced, 86.6 nCPM)
- TTLL11: (cell type enhanced, 169.0 nCPM)
- TUBB4A: (cell type enhanced, 39.3 nCPM)
- UNC5C: (cell type enhanced, 1023.6 nCPM)
- VEPH1: (cell type enhanced, 292.0 nCPM)
- VSTM4: (cell type enhanced, 367.2 nCPM)
- VWA5B2: (cell type enhanced, 28.5 nCPM)
- WDFY2 (WD repeat and FYVE domain containing 2): (cell type enhanced, 709.6 nCPM)
- WHRN: (cell type enhanced, 370.8 nCPM)
- WNT11: (cell type enhanced, 14.3 nCPM)
- WWC3: (cell type enhanced, 159.6 nCPM)
- XYLB: (cell type enhanced, 108.7 nCPM)
- ZBTB7C: (cell type enhanced, 298.0 nCPM)
- ZFHX4: (cell type enhanced, 288.3 nCPM)
- ZNF117: (cell type enhanced, 108.0 nCPM)
- ZNF160: (cell type enhanced, 124.8 nCPM)
- ZNF219: (cell type enhanced, 68.6 nCPM)
- ZNF275: (cell type enhanced, 189.7 nCPM)
- ZNF431: (cell type enhanced, 346.8 nCPM)
- ZNF449: (cell type enhanced, 42.8 nCPM)
- ZNF521: (cell type enhanced, 303.6 nCPM)
- ZNF541: (cell type enhanced, 27.7 nCPM)
- ZNF594 (zinc finger protein 594): (cell type enhanced, 41.3 nCPM)
- ZNF618 (zinc finger protein 618): (cell type enhanced, 160.7 nCPM)
- ZNF641: (cell type enhanced, 57.1 nCPM)
- ZNF714: (cell type enhanced, 94.1 nCPM)
- ZNF75D (zinc finger protein 75D): (cell type enhanced, 127.6 nCPM)
- ZNF765: (cell type enhanced, 71.6 nCPM)
- ZNF774: (cell type enhanced, 23.3 nCPM)
- ZSWIM5: (cell type enhanced, 529.2 nCPM)

Gene class: Elevated expression in Adrenal cortex cells (cell type)
